Rbl2
Mus musculus, miEAA, miRTarBase mature

microRNAs (2):
mmu-miR-122-5p, mmu-miR-17-5p
